# hepatic tuberculosis

Organism: Homo sapiens
Source: Harmonizome dataset DISEASES Text-mining Gene-Disease Association Evidence Scores
Set type: disease
Association: gene-disease associations from automated text-mining of biomedical literature
Measurement: association by text-mining

A gastrointestinal tuberculosis that involves infection located_in liver, which results in the formation of tuberculous granulomas. The infection has_symptom fever, has_symptom anorexia, has_symptom weight loss, has_symptom abdominal pain and has_symptom jaundice. (Human Disease Ontology, DOID_407)

Genes (8):
ALPG, ALPP, ALPL, MCRIP2, SMUG1, GGT1, F2, GOT1
